# lysobisphosphatidic acid metabolic process

Organism: Rattus norvegicus
Source: Gene Ontology annotations
Aspect: biological process
Evidence codes: ISO sequence orthology; ISS sequence or structural similarity

The chemical reactions and pathways involving a lysobisphosphatidic acid. A lysobisphosphatidic acid is a lysophosphatidic acid having the unusual property of a phosphodiester moiety linked to positions sn-1 and sn1' of glycerol; and two additional fatty acids esterified to the glycerol head group.

Genes annotated directly (2):
- Acp6 (acid phosphatase 6, lysophosphatidic): involved in, ISO
- Abhd6 (abhydrolase domain containing 6, acylglycerol lipase): involved in, ISS; ISO

Identifier: GO:2001311
Synonyms: bis(monoacylglycerol) hydrogen phosphate (BMP) metabolic process; bis(monoacylglycerol) hydrogen phosphate (BMP) metabolism; bis(monoacylglycerol) hydrogen phosphate metabolic process; bis(monoacylglycerol) hydrogen phosphate metabolism; LBPA metabolic process; LBPA metabolism
Parent terms: is a glycerophospholipid metabolic process; is a alditol phosphate metabolic process
